regulation of sensory perception of pain (GO:0051930)
Danio rerio, FishEnrichr library GO Biological Process GeneRIF Predicted zscore

Set type: genes predicted for the term from their co-expression with genes already linked to it

Genes (72):
- abrab (actin binding Rho activating protein b)
- aicda (activation induced cytidine deaminase)
- appb (amyloid beta precursor protein b)
- asic1a (acid sensing ion channel subunit 1a)
- atp6v0cb (ATPase H+ transporting V0 subunit cb)
- atp6v1b2b (ATPase H+ transporting V1 subunit B2b)
- atp6v1h (ATPase H+ transporting V1 subunit H)
- avpr1ab (arginine vasopressin receptor 1Ab)
- celf2 (cugbp, Elav-like family member 2)
- clcn2b (chloride voltage-gated channel 2b)
- clstn1 (calsyntenin 1)
- cyp19a1a (cytochrome P450 family 19 subfamily A member 1a)
- cyp21a2 (cytochrome P450 family 21 subfamily A member 2)
- dkk3a (dickkopf WNT signaling pathway inhibitor 3a)
- dnaaf11 (dynein axonemal assembly factor 11)
- draxina (dorsal inhibitory axon guidance protein a)
- elavl4 (ELAV like RNA binding protein 4)
- elovl5 (ELOVL fatty acid elongase 5)
- fgf1a (fibroblast growth factor 1a)
- fgf23 (fibroblast growth factor 23)
- galr2b (galanin receptor 2b)
- gcgrb (glucagon receptor b)
- gdnfa (glial cell derived neurotrophic factor a)
- gpr151 (G protein-coupled receptor 151)
- hsp70.3 (heat shock cognate 70-kd protein, tandem duplicate 3)
- hsp90aa1.2 (heat shock protein 90 alpha family class A member 1, tandem duplicate 2)
- ifng1r (interferon gamma related)
- kif1b (kinesin family member 1B)
- kif5aa (kinesin family member 5A, a)
- ldb2a (LIM domain binding 2a)
- lef1 (lymphoid enhancer binding factor 1)
- lmx1bb (LIM homeobox transcription factor 1, beta b)
- LOC100149700
- lurap1 (leucine rich adaptor protein 1)
- ly86 (lymphocyte antigen 86)
- mapk8ip3 (mitogen-activated protein kinase 8 interacting protein 3)
- mef2cb (myocyte enhancer factor 2cb)
- msi2b (musashi RNA-binding protein 2b)
- mtf1 (metal-regulatory transcription factor 1)
- mul2 (mitochondrial E3 ubiquitin protein ligase 2)
- ndr2 (nodal-related 2)
- npas4a (neuronal PAS domain protein 4a)
- nphs1 (NPHS1 adhesion molecule, nephrin)
- nr4a3 (nuclear receptor subfamily 4, group A, member 3)
- nr5a1a (nuclear receptor subfamily 5, group A, member 1a)
- nrxn2a (neurexin 2a)
- nsfa (N-ethylmaleimide-sensitive factor a)
- nsmfb (NMDA receptor synaptonuclear signaling and neuronal migration factor b)
- ntrk2b (neurotrophic tyrosine kinase, receptor, type 2b)
- olfm1b (olfactomedin 1b)
- pax7a (paired box 7a)
- pcdh15a (protocadherin-related 15a)
- pcdh19 (protocadherin 19)
- pth2 (parathyroid hormone 2)
- pth4 (parathyroid hormone 4)
- reep6 (receptor accessory protein 6)
- scube1 (signal peptide, CUB domain, EGF-like 1)
- sema6a (sema domain, transmembrane domain (TM), and cytoplasmic domain, (semaphorin) 6A)
- sim1a (SIM bHLH transcription factor 1a)
- slc4a1b (solute carrier family 4 member 1b (Diego blood group))
- slit1a (slit homolog 1a (Drosophila))
- snap25a (synaptosome associated protein 25a)
- spon1b (spondin 1b)
- spred2b (sprouty related EVH1 domain containing 2b)
- stmn4 (stathmin-like 4)
- tcf7l2 (transcription factor 7 like 2)
- tgfb1a (transforming growth factor, beta 1a)
- tgfbi (transforming growth factor, beta-induced)
- twsg1a (twisted gastrulation BMP signaling modulator 1a)
- zbtb33 (zinc finger and BTB domain containing 33)
- zdhhc16a (zDHHC palmitoyltransferase 16a)
- zic3 (zic family member 3 heterotaxy 1 (odd-paired homolog, Drosophila))
